# BUB1B (BUB1 mitotic checkpoint serine/threonine kinase B)

Organism: Homo sapiens
Source: KEA3, BioGRID 2021 library
Content: binding partners from BioGRID

Interacting proteins (112):
- FBXW7 (F-box and WD repeat domain containing 7)
- NDC80 (NDC80 kinetochore complex component)
- CDC23 (cell division cycle 23)
- CCNA2 (cyclin A2)
- PPP2R5A (protein phosphatase 2 regulatory subunit B'alpha)
- CDC20 (cell division cycle 20)
- ANAPC7 (anaphase promoting complex subunit 7)
- BTRC (beta-transducin repeat containing E3 ubiquitin protein ligase)
- SNCG (synuclein gamma)
- GANAB (glucosidase II alpha subunit)
- PPP2R1A (protein phosphatase 2 scaffold subunit Aalpha)
- PSMA3 (proteasome 20S subunit alpha 3)
- PSMA6 (proteasome 20S subunit alpha 6)
- PSMB5 (proteasome 20S subunit beta 5)
- PPP4R3A (protein phosphatase 4 regulatory subunit 3A)
- ANAPC10 (anaphase promoting complex subunit 10)
- TRIM33 (tripartite motif containing 33)
- FZR1 (fizzy and cell division cycle 20 related 1)
- BAG2 (BAG cochaperone 2)
- MAD2L1 (mitotic arrest deficient 2 like 1)
- CENPE (centromere protein E)
- CDC16 (cell division cycle 16)
- MDM2 (MDM2 proto-oncogene)
- HDAC3 (histone deacetylase 3)
- DNMBP (dynamin binding protein)
- NAA50 (N-alpha-acetyltransferase 50, NatE catalytic subunit)
- ANAPC13 (anaphase promoting complex subunit 13)
- CERK (ceramide kinase)
- PLEKHA4 (pleckstrin homology domain containing A4)
- P2RY6 (pyrimidinergic receptor P2Y6)
- AJUBA (ajuba LIM protein)
- AURKB (aurora kinase B)
- CEP63 (centrosomal protein 63)
- MKI67 (marker of proliferation Ki-67)
- PTTG1 (PTTG1 regulator of sister chromatid separation, securin)
- HSPH1 (heat shock protein family H (Hsp110) member 1)
- TP73 (tumor protein p73)
- UBR5 (ubiquitin protein ligase E3 component n-recognin 5)
- SKA3 (spindle and kinetochore associated complex subunit 3)
- ANAPC1 (anaphase promoting complex subunit 1)
- TRIP13 (thyroid hormone receptor interactor 13)
- PSMA4 (proteasome 20S subunit alpha 4)
- SUMO1 (small ubiquitin like modifier 1)
- PSMD6 (proteasome 26S subunit, non-ATPase 6)
- CCT2 (chaperonin containing TCP1 subunit 2)
- DYNC1LI1 (dynein cytoplasmic 1 light intermediate chain 1)
- TUBB (tubulin beta class I)
- XPO1 (exportin 1)
- KAT2B (lysine acetyltransferase 2B)
- PELI1 (pellino E3 ubiquitin protein ligase 1)
- PRKCSH (PRKCSH beta subunit of glucosidase II)
- BRCA2 (BRCA2 DNA repair associated)
- SNW1 (SNW domain containing 1)
- RPL39 (ribosomal protein L39)
- NEK2 (NIMA related kinase 2)
- RIPK3 (receptor interacting serine/threonine kinase 3)
- UBE2C (ubiquitin conjugating enzyme E2 C)
- COMMD4 (COMM domain containing 4)
- SKIC8 (SKI8 subunit of superkiller complex)
- SGO1 (shugoshin 1)
- CEP295 (centrosomal protein 295)
- MIS12 (MIS12 kinetochore complex component)
- CENPM (centromere protein M)
- NUF2 (NUF2 component of NDC80 kinetochore complex)
- ZWINT (ZW10 interacting kinetochore protein)
- HSPA8 (heat shock protein family A (Hsp70) member 8)
- C1QBP (complement C1q binding protein)
- MAD2L1BP (MAD2L1 binding protein)
- SOCS2 (suppressor of cytokine signaling 2)
- UGP2 (UDP-glucose pyrophosphorylase 2)
- CENPK (centromere protein K)
- EGLN3 (egl-9 family hypoxia inducible factor 3)
- HDAC1 (histone deacetylase 1)
- DYRK1A (dual specificity tyrosine phosphorylation regulated kinase 1A)
- BUB1 (BUB1 mitotic checkpoint serine/threonine kinase)
- FBXO6 (F-box protein 6)
- PMF1 (polyamine modulated factor 1)
- PPP2CA (protein phosphatase 2 catalytic subunit alpha)
- ANAPC4 (anaphase promoting complex subunit 4)
- NOL8 (nucleolar protein 8)
- ATP5IF1 (ATP synthase inhibitory factor subunit 1)
- AP2B1 (adaptor related protein complex 2 subunit beta 1)
- CDC27 (cell division cycle 27)
- CD14 (CD14 molecule)
- BUB3 (BUB3 mitotic checkpoint protein)
- TCERG1 (transcription elongation regulator 1)
- DAXX (death domain associated protein)
- ZFC3H1 (zinc finger C3H1-type containing)
- SCYL1 (SCY1 like pseudokinase 1)
- HDAC2 (histone deacetylase 2)
- PNMA2 (PNMA family member 2)
- NSL1 (NSL1 component of MIS12 kinetochore complex)
- DSN1 (DSN1 component of MIS12 kinetochore complex)
- NKAP (NFKB activating protein)
- BUB1B (BUB1 mitotic checkpoint serine/threonine kinase B)
- ANAPC2 (anaphase promoting complex subunit 2)
- MXI1 (MAX interactor 1, dimerization protein)
- CDC5L (cell division cycle 5 like)
- KNL1 (kinetochore scaffold 1)
- TYW3 (tRNA-yW synthesizing protein 3 homolog)
- PLK3 (polo like kinase 3)
- APC (APC regulator of Wnt signaling pathway)
- MTREX (Mtr4 exosome RNA helicase)
- EEF2 (eukaryotic translation elongation factor 2)
- MED4 (mediator complex subunit 4)
- EXOSC2 (exosome component 2)
- FBXO7 (F-box protein 7)
- RAE1 (ribonucleic acid export 1)
- PLK1 (polo like kinase 1)
- LEO1 (LEO1 component of Paf1/RNA polymerase II complex)
- HSPB1 (heat shock protein family B (small) member 1)
- PARP1 (poly(ADP-ribose) polymerase 1)
